# SNAI2 (snail family transcriptional repressor 2)

Organism: Homo sapiens
Source: ChEA3, ReMap ChIP-seq library
Content: genes near the strongest ChIP-seq peaks of the factor, merged over experiments

Putative targets (1453):
CIRBP, CIRBP-AS1, MIDN, LAMA5, NUDT14, LAMA5-AS1, JAG2, FAM174C, ATP5F1D, CBARP, KISS1R, R3HDM4, ARID3A, EFNA2, CRACR2B, MIR24-2, MIR27A, MIR23A, PPP1R14B, FKBP2, CD151, PLCB3, PNPLA2, VEGFB, PUSL1,
MIR6726, ACAP3, RNF208, SNORA52, DNAJC4, MIR6727, PIDD1, TMEM203, NDOR1, RPLP2, CYSRT1, LINC00592, LINC02874, TPRN, RNF224, FBXL16, SLC34A3, PTK6, POLR2L, TSPAN4, METRN, TRPT1, ANTKMT, MIR4758, NUDT22,
WDR24, RPS21, SSNA1, INTS11, CPTP, ANAPC2, SLC25A22, JMJD8, ENTPD2, ITGA3, PANO1, NPDC1, SCNN1D, STUB1, TAS1R3, MIR6765, TUBB4B, MIR661, RAB40C, RNU6-9, LINC01786, MED16, EPHA2, UBE2J2, SYNGR3,
RN7SL619P, SRMS, RHBDL1, GPT, FNDC11, LINC01451, TMEM210, HAGHL, SAMD11, CCDC78, KIFC2, RNF223, GFER, NOXO1, ZFTRAF1, SLC33A2, NANOS3, GPR137, MIR4673, LRRC26, MNX1-AS1, MNX1, MIR3621, PIEZO1, KRT80,
PPP1R16A, FOXH1, CEND1, KRT15, AGRN, CLDN6, TNFRSF12A, MIR6808, CLDN9, THOC6, HCFC1R1, MIR4669, SAPCD2, CIMIP2A, MIR6510, MNX1-AS2, PRR36, WNT7B, LTBP3, LINC01970, AP1S1, ZNRD2-DT, ZNRD2, FAM89B, NPB,
FUT7, KRT19, PPDPF, RHOT2, PDGFA, TACC3, PCYT2, TMEM129, RNA5SP463, MIR4653, KRT7, ZNF598, NPW, LRRC8E, NOTCH1, STPG3, NALT1, RECQL4, MIR4674, LRRC14, SERPINE1, BAIAP3, NR2F6, NHLRC4, PIGQ,
VGF, STK11, SIRT7, ANKRD13B, EHBP1L1, CD7, MIR200B, ABCA2, STPG3-AS1, TONSL, MAFG, MILIP, SEC14L5, MIR200A, MKNK2, GIT1, ALYREF, NELFB, SLC25A10, ANAPC11, LINC02908, SBNO2, UAP1L1, MIR429, ARHGAP45,
RN7SL219P, ADAM8, CIAO3, PLXNB2, CSNK1D, MYH9, NRARP, MAP2K7, BTBD2, NKPD1, ITGB4, MAPK11, TYMP, CIMAP1B, CSNK1E, ACTG1, TOR4A, SCO2, TONSL-AS1, DVL1, MIR4492, ZBTB7B, ISG15, TGFBR3L, HES4,
MIR4740, SECTM1, MIR6893, PRR35, TM7SF2, REEP6, PCSK4, FSCN2, CELSR1, ZNF512B, PPL, TTLL10, UPK2, BICDL2, ZNHIT2, SNAPC2, PLEC, BCL9L, JUP, PDLIM2, LRRC24, C19orf25, GPC1, AHNAK2, OCEL1,
TSR3, GNPTG, MAPK12, NOC2L, CPNE7, KLHDC7B, SEMA3F-AS1, CTXN1, TBL3, SNAI3, KLHL17, WDR90, MRPL12, MIR181C, ARHGDIA, BAIAP2, MIR181D, BAIAP2-DT, SEMA3F, KRT13, CDC42BPG, WNT7A, MAN1B1-DT, MIR4321, CLMB,
BAHCC1, UCKL1, MAN1B1, TRNP1, CDT1, MIR6883, MRPL49, VPS9D1-AS1, CCDC85B, SPATA2L, BBC3, FAU, FLII, PYCR1, C1QTNF1-AS1, SLBP, AMH, SIGIRR, JSRP1, OAZ1, MIR1238, VPS28, FOSL1, FIBP, RNU7-140P,
EME2, MRPS34, ZBTB7A, SSBP4, NME3, C1QTNF1, APC2, HES7, FBXO24, UCKL1-AS1, C8orf82, TNS4, BAD, ZSWIM4, SAMD10, CLBA1, TENT5B, HCN2, ATP6V0C, ISYNA1, LENEP, RNF166, TTLL10-AS1, CTU2, PER1,
SQSTM1, PEDS1-UBE2V1, PEDS1, MGAT4B, LRCH4, DDIT4-AS1, MIEF2, ALOXE3, TLE5, GATD1, FAAP20, UBE2I, PLEKHN1, SAP25, LRRC45, TSPO, MSLN, CENPX, MYADML2, MCAT, DLL4, TRAF7, ESRP2, P4HB, CATSPERQ,
PRPF6, SNHG19, PKP3, ATG4D, SNORD60, POLR2E, DPEP1, SLC52A2, C1QTNF12, TRMT61A, MATCAP1, HDAC10, METTL26, MCRIP2, ZNF276, GNAT1, DNAJC5, MSLNL, FBXL6, WFIKKN1, MAFK, PLA2G15, VPS9D1, LLGL2, RNU7-160P,
NCAPH2, LMF2, RN7SL688P, GRB7, ARRDC1, DDIT4, FERMT3, CSTB, MIR3190, PERM1, NHERF2, MIR662, FBXL18, CHTF18, CLSTN1, TEKTIP1, RPUSD1, SDC1, LINC01348, CCDC187, KLF16, HSPB1, RAC3, MIR149, CKB,
MIR205HG, NUBP2, MIR1229, PEAK3, EXOC3L1, MIR3619, SCRT1, COL18A1, RPS15, LINC01836, PLCH2, HSP90AB1, BSG, KCNK4, MIR6773, TMEM105, RNU6-993P, ADAMTSL5, ABALON, E2F4, GREP1, REXO1, NBEAL2, ABHD15, TUBGCP6,
SCYL1, MIR4722, MIR6751, VAMP2, AMDHD2, COL18A1-AS2, TIMM44, RPL18, SPHK2, RNF151, CANT1, MIR4647, HEXIM1, GNA11, ZMYND19, MIR425, TRAPPC6A, APRT, ABCA7, FAAP100, NDUFAF3, FIBCD1, SNAI3-AS1, PLCD3, PANX2,
SACK1E, MVD, PLEKHJ1, MIR191, NOTUM, LIF, WDR6, DCXR, SEC16A, SEMA3B-AS1, PEX10, PDK2, RANGAP1, CTSW, PDGFB, B3GALT6, IL40, SEMA3B, TRABD, KYAT1, CAPN10-DT, CAPN10, C9orf163, ACBD4, MIR4648,
CCDC12, SDF4, ADCK5, BLOC1S3, KDM6B, GRHL3, TP53I13, MXRA8, LRRC8A, PRDX5, TRMT112, LINC00482, NOL3, PIM3, SYCE3, ANKMY1, SLC39A4, MIR6787, PRR34, LTBP4, MIRLET7BHG, E4F1, PRR34-AS1, BCL2L1, PRR7-AS1,
SF3A2, MICAL2, DALRD3, MFAP2, MIR6775, KCNK7, SLC35B2, NADSYN1, INF2, DHCR7, LINC01342, LINC00899, CASKIN1, MYO1C, CCDC106, SYNGR2, FLAD1, MALAT1, PRR7, NAT16, AXIN1, PGP, MIR6789, LIF-AS1, GAS6,
C19orf33, GAS6-DT, DBP, MIR6786, PKP1, SLC38A10, TALDO1, BRICD5, KRI1, MIR647, SNORA78, DNASE1L2, MIR205, SNORD68, MIR4761, MIR202HG, ZNF581, ZNF580, NPTX1, SNHG9, MIR6821, LINGO3, MINCR, RPS2, NOL12,
RNU1-134P, MIR202, ZC3H12A, LITATS1, USE1, PTBP1, ANO8, POLRMT, ELMO3, CATSPERZ, MIEN1, GTPBP3, MIR1914, SYVN1, LGALS1, ASPSCR1, TSEN54, NDUFS8, ESRRA, MIR939, TNK2-AS1, TRIM8, LTC4S, CPSF1, RPL13,
ACTB, MLST8, MRPL28, S100A2, CASKIN2, IRF6, MIR1227, LRRC25, DGAT1, CCDC88B, GPS1, KLHDC9, HSF4, SLC16A3, ABHD8, RFNG, UBC, ST6GALNAC2, TEX19, EEIG1, DDA1, RNPEPL1, EDN2, MIR1234, MIR6849,
MIR212, MIR132, MIR5188, KRT7-AS, TRIM65, MIR589, DAPK3, PRKCZ-AS1, SNORD37, BABAM1, MIR7155, CARHSP1, MIOX, ATP5ME, ADSS1, PLK5, MIR7113, MIR6872, ADAP1, SPACA4, FGFRL1, NUAK2, SELENOO, CDH15, SKI,
MIR6732, EGFL7, TSLIG3C, RHOD, MIR4530, RRP1, CASTOR1, GADD45B, FGF22, CDKN2D, FGFR3, PLEKHG2, RN7SL385P, MYL5, LTBP2, ADM2, DPM2, TRAPPC3, ID1, ZFP36, MMP25, MAP7D1, GPX4, SBF1, MIR4691,
RNU6-384P, CNN2, TMEM184A, CDC42EP1, TNK2, TRIM7, LINC01273, C8orf58, HIC1, NECTIN4, SNORA64, RBCK1, RNU6-450P, MIR3193, GLI4, GRIN3B, P4HTM, EEF2, WDR18, ZNF784, ALDH3B1, MIR328, GRIN1, GRAMD4, RNU6-2,
TMEM259, SPRED3, KLF6, JUNB, DENND6B, MAP3K11, GRN, PCNX3, TRIM47, OSM, SCX, GGN, GPSM1, MICOS13, MIR21, PKMYT1, TRADD, NOXA1, SREBF1, OVCA2, EXD3, FBLIM1, EFEMP2, PHLDA3, GAS6-AS1,
MMRN2, GRINA, FBXL8, MIR5684, NFKBIE, MIR7112, ADIRF, HSD11B1L, C11orf68, SNORA10, CIC, TPD52L2, DRAP1, PDXK, LINC02138, GNG13, CYBA, ENTPD8, LINC02166, SH3TC1, CABLES2, DEAF1, KLC1, C1orf116, HM13-AS1,
SNORD32A, COL18A1-AS1, SNORD33, MIR3189, SH3PXD2A-AS1, SNORD34, PPP1R27, SNORD35A, FZR1, MIR769, HBEGF, KRT86, MRPL38, LINC00974, LINC01962, RPL13A, DUS1L, PLA2G6, RPL29, NEAT1, AGAP11, PPP1R14A, TBC1D24, ABHD17A, NDUFAF8,
TEPSIN, CLUH, EPPK1, DCST2, DCST1, TRIM56, RPS11, PIP5KL1, ZNF696, BAG5, NKILA, DNAAF3, LFNG, MCRIP1, HEXIM2, VPS18, TRIOBP, ADIRF-AS1, MIR4728, MIR4258, ANKRD39, ANKRD23, COA8, NTSR1, TMUB1,
ZNF358, PCOLCE, TNFRSF18, SNORD35B, FASTK, NFIC, DOP1B, CCDC9, MIR4690, MAP2K3, SIPA1, PGLYRP1, CBLC, LINC00686, PRDX2, DMPK, AGAP3, MIR612, ABHD14B, ACY1, LMTK3, EHD1, SLC25A39, ACTN4, SLC26A1,
RN7SL838P, FLNA, SLC49A3, PSD, CUEDC2, TCIRG1, DUSP7, RN7SL704P, FLT3LG, COX19, PFKFB2, DPH7, ARHGEF16, CKS1B, PEX11G, PRPSAP1, IER2, BIK, STX10, IMPDH2, ZBTB48, SHC1, MIR6829, MIR150, EEF1A2,
PMEPA1, MIR941-2, LLGL1, FBXL15, TMEM250, MIR4745, AGPAT3, MIR146B, MIR941-4, AGPAT2, ABHD16B, UNC93B1, TNFRSF4, LTBR, MIR941-5, KRT36, TTYH3, CST6, NIBAN2, ADGRG1, S100A4, TNFRSF6B, MTA1, DOK7, LSMEM2,
SHISA8, C10orf95, NXPH4, YIF1B, P3H4, S100A3, RARA-AS1, TRIM41, C10orf95-AS1, MIR4638, FKBP10, PCOLCE-AS1, CHAC1, PDXP, TLE2, MIR339, MIR126, SLC7A6, FOXK2, SPSB3, DBN1, ANO9, CYTH2, TEX22, SLC68A1,
CRIP2, LINC00304, MIR6848, SOX7, ABHD15-AS1, PRR19, MAP3K14-AS1, MIRLET7A3, FASN, MIR4692, GALE, MIR6776, IDUA, GDF15, DGKQ, PHF13, KCNK6, KIAA0232, CYP2W1, MIR4710, RNU6-927P, SLC25A34-AS1, SLC43A3, SEMA4C, SUN1,
TCEA2, CRB3, PAQR4, MIR7114, SOX18, ARAP1, GFOD3P, EIF1AD, FMNL1, STARD10, BANF1, SNORD118, KLHL21, S100A5, CHMP6, IQCN, MAFF, ITPKA, NTN3, MCOLN1, TPGS1, DPP7, EMD, MIR4763, CAMSAP1,
RNASEH2A, CTSD, RN7SL391P, KCTD11, MIRLET7B, CEP131, CEMP1, TMC6, SLC22A31, PAFAH1B3, PRR14, CA11, ABHD14A-ACY1, HGFAC, RNU7-1, CHRNB1, LINC02585, C12orf57, SLC25A23, MIR637, SCNN1A, MIR3176, CCAR2, PTPN6, ZNF865,
DOHH, IGFALS, U2AF2, INAFM2, CELSR3, RHOF, NEURL4, PSMB10, JUND, CARD10, CEP170B, CDK10, ACAP1, TINAGL1, MYCBPAP, ST6GALNAC4, PCBP1, TNFRSF1A, PRRC2B, EFNA1, SHMT2, S100A6, DUSP28, PCBP4, NIT1,
PFDN2, IFFO2, MIR3188, LINC01089, MIR3178, MAF1, SHKBP1, FCGRT, WDR97, FBRS, CTRL, SHARPIN, MIR33B, TMEM151B, NFKB2, ARRDC1-AS1, MIR1228, TLR9, MIR192, ARL16, ACTN1, TMEM95, RSAD1, MIR378I, NDUFB10,
ATP13A2, EHMT1, SETD1B, DPH1, ATG16L2, WWC1, MADCAM1, ACTN1-DT, RPS16, TICAM1, MIR6777, MIR194-2, SAXO5, RN7SL600P, FTH1, SLCO4A1-AS1, RPS6KB2, SUPT5H, RNA5SP392, ZGPAT, FLNB, SLCO4A1, CCDC57, RPS6KB2-AS1, RN7SL473P,
H1-0, ADAMTSL4-AS1, LCAT, RNU4-68P, CORO1B, MIR6870, PTPRCAP, EMC9, HGS, GRAMD2A, ARFRP1, TMEM82, ODC1, TNNI3, SNCG, MAEA, SLC2A1-DT, SLC2A1, DIPK1B, CORO6, PRR25, FSCN1, ERF, RAB26, MIR7703,
RHOV, SLC38A3, FIZ1, ARHGEF4, ALDH4A1, RAI1, SIX5, DMWD, HGH1, MIR5787, CDH1, TMC8, RNU6-430P, PSME2, RNF31, OGDH, MIR1909, HNRNPL, KREMEN2, IRF2BPL, ABHD14A, SNORA80B, SESN2, RNA5SP429, SYT5,
HERPUD1, MTSS2, TMEM107, SOX15, MCL1, MYDGF, CCDC27, ITGB2-AS1, DCST1-AS1, DRC4, TLCD3A, C9orf50, UVSSA, WNT10A, GINS2, BAG3, PSME1, PPP1CA, KAZALD1, DBNDD1, MISP, ZC3H7B, MPDU1, SH2D5, NACC2,
CACFD1, INAVA, SMCR2, MIR4314, B4GALNT4, ATP8B3, IL17C, RN7SL121P, DEF8, ALOX12B, RTN4RL2, FOS, SLC2A6, RN7SKP259, GNAI2, TSPAN14, RNA5SP341, TMEM238, SPINT2, GCAT, KANK2, MIR3186, GIPC1, MIR6887, CTDNEP1,
RPL28, SYT8, SPHK1, TUBB3, PSMG3-AS1, MIR6753, ELP5, CHAD, AHNAK, TUSC2, SNORD1A, PSMD8, DM1-AS, OGFR-AS1, LTK, CAMK2N1, TNFRSF13C, MIR6124, EIF1, IKBKB, AURKAIP1, GPR146, SULT2B1, MNT, OGFR,
TMEM205, MIR6754, MARCHF9, PIH1D1, KLHDC4, RAB3D, ALDH16A1, CDK4, TMEM184B, TNNI2, FXYD1, VPS53, ZNF511, SNORD1B, CD68, GAPDH, NHSL3, HR, GPS2, ZNF524, DNMBP-AS1, LRFN4, GARIN4, CCDC159, SLC50A1,
CCBE1, HID1-AS1, RN7SL381P, CCDC9B, TSC2, MIR194-2HG, PPP1R13L, HELZ2, POLR1G, RNA5SP383, HOXA10-AS, ITGB2, NTHL1, PTPA, LONP1, IFRD2, MIR6504, BOP1, HSF1, TRAF4, MIR196B, ACOT7, IRF9, RPL36, RASSF1-AS1,
PLK3, LYPLA2, TIPE1, CRAT, INTS1, CDK5, ADAM15, KISS1, COL9A3, MIR6784, CATSPERD, LGI4, ZNF511-PRAP1, PNPLA6, PSMG3, REEP4, S100A16, DYNLT4, SLC4A2, RP1L1, SNORA67, GZMM, S1PR5, FGF11, CENPB,
CDC34, CDC25B, ANKLE1, MIR7109, GUK1, FXYD7, DAZAP1, MIR1224, RTN4RL1, RPL3L, SEMA3G, RIPOR1, CDCA4, EXOC3L4, SLC4A9, MRPL34, TRPV3, MIR6805, MIR4489, COL7A1, CALML3-AS1, ICMT, ICMT-DT, HES3, PRSS8,
BTBD19, PHPT1, PTGER1, SNORA68, USHBP1, GNB1, TMEM88, CLDN7, HID1, TFAP2A, HOXA7, SLC4A11, FOXQ1, SEPTIN1, CBX7, IZUMO4, SFXN3, SNORD10, LINC02288, TPM4, MIR4257, PDZD7, RPL18A, PLCB2, DNMT3A,
ST6GALNAC6, OXSR1, CASZ1, MOB3A, CBR3, HES6, MAMDC4, COXFA4L2, MT2A, SREBF2, VAV2, SOX12, NKAIN4, ARFGAP1, ARRB2, ATP5IF1, CARNS1, NCKIPSD, MOSPD3, CYC1, ARHGEF19-AS1, TMED4, TUFT1, GAS8-AS1, AJM1,
MIR7111, CRIP1, HYAL2, RNU6-961P, SPEF1, IMP3, IL6R-AS1, PGAP6, MIR554, SCAMP4, ADAT3, B3GNT9, SNORD1C, SP6, MIR4292, C2CD4A, TMEM190, CEBPB, UTS2R, HM13, RPL10, NTMT1, IL4R, MT3, MIR4686,
DPM3, C19orf53, CAPN11, EDF1, FITM1, CRTC1, CSRP1, MIR8085, IL6R, RN7SL684P, ATN1, TLCD1, MMP17, CFL1, RASSF5, THBS2, SLC29A1, CABP4, TWF2, KCTD17, SLC25A34, TH, SNORA48, PIK3CD-AS2, CBX8,
RN7SL140P, CAMKK1, CATSPERG, FXYD3, GPR152, PRMT2IP, MELTF-AS1, HAP1, GSK3A, TBCD, TUBGCP2, MIR3180-5, RNU2-23P, UQCRHL, SNX33, MIR200CHG, ATP2B4, ECI1, PTDSS2, PGPEP1, PLPPR2, LINC01315, RASL10A, PSAP, SLC17A7,
RASIP1, MIR6814, PTRH1, LINC01855, OTUB1, RPL10A, WBP2, MIR6744, LINC02255, METTL27, GJC2, REC8, NEK8, PKD1, LINC01714, SNHG16, ADAMTSL4, GAS2L1, LINC01907, EFNA4, AGO2, MIR1290, CORO2B, ALG12, RASSF1,
CEBPB-AS1, CCDC61, NECTIN1, MIR1199, MRGBP, PYGO2, MAFA, ZMYND10-AS1, RGS11, CDCP1, MIR200C, STIP1, BCAR1, BHLHE40-AS1, KLK5, ZNF469, LRRC71, SNORA17A, VPS13C, FREY1, CRELD2, MISP3, CYP27B1, PATZ1, CPT1B,
GABARAP, TNFSF9, RN7SL470P, HOXA3, ANKRD9, SLC48A1, BRAT1, STX1A, PTMA, GJB4, GPAA1, RMND5B, TMEM102, SLC5A5, KLHL26, MYEOV, RIPK4, EIF4A1, SGMS1-AS1, MIR141, CATSPERH, NAA80, MAFA-AS1, LINC01971, CALML3,
NOTCH3, HYAL3, MMP9, VPS51, SIVA1, RUNDC3A-AS1, RNF126, RNF207, MIR4284, ERICD, NOP14-AS1, LINC01521, PHYHD1, SLC75A1, RNU7-38P, MKNK1, SGMS1, TEDC1, VWA5B2, RNA5SP233, MOB3C, GPRC5A, C20orf181, MIR3663HG, C19orf67,
LCN12, RPL22, PDIA2
